# 16778221-Table2

Organism: Homo sapiens
Source: Harmonizome dataset GeneSigDB Published Gene Signatures
Set type: PubMedID
Association: gene-PubMedID associations by PubMedID of publication reporting gene signature
Measurement: association by data aggregation

Genes (42):
- AGTR1 (angiotensin II receptor type 1)
- AKAP12 (A-kinase anchoring protein 12)
- ANXA5 (annexin A5)
- AREG (amphiregulin)
- CA3 (carbonic anhydrase 3)
- CAT (catalase)
- CCN1 (cellular communication network factor 1)
- CD74 (CD74 molecule)
- CDO1 (cysteine dioxygenase type 1)
- CES1 (carboxylesterase 1)
- CITED1 (Cbp/p300 interacting transactivator with ED-rich tail 1)
- COL1A1 (collagen type I alpha 1 chain)
- COL5A2 (collagen type V alpha 2 chain)
- CPT1B (carnitine palmitoyltransferase 1B)
- CRABP1 (cellular retinoic acid binding protein 1)
- FN1 (fibronectin 1)
- FSTL1 (follistatin like 1)
- GHR (growth hormone receptor)
- GLYCAM1 (glycosylation dependent cell adhesion molecule 1 (pseudogene))
- HDAC2 (histone deacetylase 2)
- ID1 (inhibitor of DNA binding 1)
- ID3 (inhibitor of DNA binding 3)
- IGF1 (insulin like growth factor 1)
- LGALS1 (galectin 1)
- LGALS7 (galectin 7)
- LUM (lumican)
- MORF4L2 (mortality factor 4 like 2)
- NNAT (neuronatin)
- PGK1 (phosphoglycerate kinase 1)
- POSTN (periostin)
- PSAT1 (phosphoserine aminotransferase 1)
- PSMC2 (proteasome 26S subunit, ATPase 2)
- SERPINH1 (serpin family H member 1)
- SLC11A2 (solute carrier family 11 member 2)
- SLC1A3 (solute carrier family 1 member 3)
- SLC25A4 (solute carrier family 25 member 4)
- SPARC (secreted protein acidic and cysteine rich)
- SRPX (sushi repeat containing protein X-linked)
- TMSB10 (thymosin beta 10)
- TPM1 (tropomyosin 1)
- TUBA1A (tubulin alpha 1a)
- TUBB (tubulin beta class I)

Study: PMID:16778221
Link: http://genesigdb.org/genesigdb/signaturedetail.jsp?signatureId=16778221-Table2
